ZNF284 (zinc finger protein 284)
Homo sapiens, ChEA3 tissue library, liver

Content: genes co-expressed with the factor in samples of this tissue

Co-expressed genes (300):
UBTFL9, ZNF66, RP5-994D16.11, HMGN1P14, PCDHB1, RPGRIP1, RP11-43P5.1, RP11-358L22.2, SYT14, RP11-93O17.2, CELF5, LLNLF-187D8.1, RP11-820K3.2, SERAC1, ADRB1, CTD-2062F14.2, KIAA1210, FAM110D, CYCSP35, PCNX2, CPEB1, RP11-350G24.2, CACNA1A, RPS2P45, CD3G,
MYO3B, RNASEH2B, CSF2RA, PPIL6, MYOG, EYA1, LRRC37A, TRIM72, GCM1, DCLRE1C, CDKL1, MTHFD2P1, RP11-435I10.5, BCDIN3D, RP5-928E24.4, DNAJB5P1, DCUN1D3, GPR85, HTATSF1P1, RPS3AP46, NEK8, GDPGP1, ZNF688, RAD52, PPM1N,
TOX4, LMO3, TRIML2, CNKSR2, ZNF268, OR7E148P, EFR3B, GABBR2, DPP6, SCRG1, RP11-503N18.5, AC003002.6, GBP1P1, ALG14, RPL3, ZNF70, AC009506.2, DDX43P1, SENP2, RP11-346J10.3, RP11-344N17.6, RP11-451O18.1, RP11-154D6.2, RP5-1106H14.1, GPATCH2,
RBMXL3, CNR2, ERHP1, RP11-185O21.1, RP11-584P21.4, FAM76A, ELAVL3, RP11-308D16.1, RSRC1, RP11-451G4.2, FAF2P1, FBXL17, ZNF333, RP11-113I24.1, RP5-1121H13.1, USF1, MAPK6P4, SLC26A4, ATP5PBP7, SUMO2P6, RP11-708H21.1, MTCYBP15, SLC60A2P1, EMX2, RP11-54I5.1,
RP11-537I16.2, TRO, ZNF280B, KRTAP5-4, CDC42SE1, IL5RA, AC104297.1, CYP2T3P, BLTP3A, RP11-112L18.1, CTD-2033A16.2, RPL7AP64, FAM110B, PARD6B, DBX1, TIAL1, GRIA4, KB-1247B1.1, MAGED4, RP5-862P8.3, AFG3L2P1, KXD1, FGF8, RPL23A, PIGX,
ZNF100, CHST5, AC091493.1, ZNF285, RP11-354K4.1, EIF1AXP2, WNT3, CFAP157, C19orf44, RP3-425C14.7, SFI1, RP11-612J15.3, ARHGAP44, RP11-552E4.3, ZSCAN23, RNASEH1, SCUBE1, RP11-146N23.1, RP3-468K18.7, VDAC1P6, RP11-540D14.8, NOP58, C10orf67, UBTFL11, FGF18,
SLC25A48, SUZ12P1, MSX1, AC004386.4, RBM14-RBM4, NOP56, PGBD4, RP11-701H24.9, TIMM50, CTD-2554C21.1, ZNF320, RPS6P7, KCNK16, SHOX, ZNF527, RP3-468K18.5, SNHG33, STAG2, GRM3, AC083899.1, ZNF652, ZDHHC15, THEM7P, CEP83, BROX,
LNP1, SPATA17, ANKRD13D, CRB1, ZNF546, CCR4, ZNF26, TNFRSF13C, PLAG1, GS1-304P7.2, KLHL30, RPL9P16, SLC30A7, OR7E55P, PHB2, OR2A13P, RP11-28P17.3, GDAP2, CBLIF, KLLN, UBE2V1P2, APOOP1, SLU7, CDC5L, NXPE1,
RHD, NPM1P46, RPL6P21, RP11-477G18.1, ATP4A, MIR9-1HG, MAB21L1, RP11-529H22.1, TNFSF13B, TRIM41, KHDC1, MARCKSL1P1, CTD-2049O17.1, MIMS1, AC007325.3, AC023491.1, RPL34P18, RP11-346C16.1, CSKMT, FKBP9P1, HINT3, KAT7, BTF3L4P1, AC080125.1, RAD51C,
ADCY9, PDGFA, OR52W1, ZSWIM1, NMD3, KCNA4, TBR1, PTCHD3P3, SMARCC2, LRRC4C, RP11-111M22.2, CEP152, RP4-713B5.2, EEF1GP7, AC069368.3, RP11-420K10.1, CCNDBP1, HOXD12, RP4-569D19.5, SNHG32, CTC1, RBFOX3, HAUS5, PSG2, AC008686.1,
SLITRK4, RAD54L2, ADNP, SAMD13, H3C9P, MS4A2, SLITRK2, UST, TAF1D, RANBP1, KCNJ3, C16orf54, KLHL1, ZRSR2, OTUD3, ERCC4, SCAND3, AP004290.1, SRGAP2B, FSD2, ZNF414, CD47, DNAJB12, CACNA1D, PAFAH1B2,
SPMIP8, GJD2, RBMX, RIPPLY3, ANKRD20A18P, HNRNPKP4, MALRD1, UBAP2, SENP5, MTND1P8, BAG4, DAAM1, SIX3, WDR36, ZNF280A, U2AF1L4, C9orf78, TPTE2P2, ABC7-42418200C9.1, NTNG1, SPATA31F1, ROR1, GNL3, KB-1592A4.16, ATP8A2
